Organism: Mus musculus
Source: miEAA, MNDR mature

microRNAs (1):
mmu-miR-150-5p

microRNA set: Heart Injuries
